Organism: Drosophila melanogaster
Source: FlyBase gene groups

Members (7):
CG32267 CG34200 tomboy20 mge Tom7 tomboy40 Tom70

Gene group: Translocase of outer mitochondrial membrane complex - testis-specific variant (TOMM-T)
Identifier: FBgg0001899
Parent terms: subgroup of Translocase of outer mitochondrial membrane complex subunits (TOMM-C)
